Disease: intestinal volvulus
Species: Homo sapiens
Database: Alliance of Genome Resources disease annotations
Description: An intestinal obstruction characterized by abnormal rotation of the intestines.
Identifier: DOID:8445
Synonyms: familial intestinal malrotation; intestine volvulus; twist of intestine, bowel, or colon; volvulus; volvulus of midgut
Parent terms: is a intestinal obstruction; is a Torsion Abnormality; is a Digestive System Abnormalities
Evidence codes: IAGP association of genotype and phenotype

Associated genes (1):
- FGFR2 (fibroblast growth factor receptor 2): implicated, IAGP PMID:27481450
